Compound: PD120354
Species: Homo sapiens
Database: Probes & Drugs

Targets (8):
- MAPT (microtubule associated protein tau): biochemical pActivity 4.7
- CTSB (cathepsin B): biochemical pActivity 5.7
- POLB (DNA polymerase beta): biochemical pActivity 5.75
- MEN1 (menin 1): biochemical pActivity 4.75
- HSD17B10 (hydroxysteroid 17-beta dehydrogenase 10): biochemical pActivity 4.8
- ALDH1A1 (aldehyde dehydrogenase 1 family member A1): biochemical pActivity 5.7
- FTL (ferritin light chain): biochemical pActivity 4.85
- KMT2A (lysine methyltransferase 2A): biochemical pActivity 4.75
